ABCG1 (Homo sapiens): relations recorded in curated interaction databases

ABCG1 interacts with ABCG4 (IntAct/HPRD) [PMID 15240127, 16870176]; ABCG5 (IntAct) [PMID 16870176]; ACAD11 (BioGRID) [PMID 33961781]; ACSL4 (IntAct/BioGRID) [PMID 26496610]; AP1S2 (IntAct/BioGRID) [PMID 26496610]; AQP6 (IntAct/BioGRID) [PMID 32296183]; DYNLT5 (BioGRID) [PMID 26296893]; ELAVL1 (BioGRID) [PMID 19322201]; EMX2 (BioGRID) [PMID 26296893]; FABP4 (BioGRID) [PMID 26296893]; HNF4A (BIND) [PMID 14988562]; HNRNPL (BioGRID) [PMID 28611215]; LAMP2 (IntAct) [PMID 32814053]; MAX (BIND) [PMID 12808131]; NEDD4 (BioGRID) [PMID 26296893, 31159502]; PDCD6IP (BioGRID) [PMID 31159502]; PRPF40A (IntAct) [PMID 32814053]; SH3GLB1 (IntAct) [PMID 32814053]; TAF1 (BIND) [PMID 12808131]; YARS1 (BioGRID) [PMID 33961781]; ZNF449 (BioGRID) [PMID 26296893].